Organism: Homo sapiens
Source: Harmonizome
Chemical-gene interactions curated from literature

ATP2A2 (BM 910228)
ACHE (Quaternary Ammonium Compounds; Derivatives of ammonium compounds, (NH4(+))Y(-), in which all four of the hydrogens bonded to nitrogen have been replaced with univalent (usually hydrocarbyl) groups. (Chemical Entities of Biological Interest Ontology, CHEBI_35273))
COMT (2-hydroxy-3-methoxyestradiol)
NQO1 (antimony oxide)
ABCB11, HTR1A, PRKCA, PRKCE, PTGS2, VASP (Phorbol Esters)
ADA (3-methyl-1-phenyl-2-(phenylseleno)oct-2-en-1-one)
CYP17A1 (3-hydroxy-17-(1H-benzimidazole-1-yl)androsta-5,16-diene)
DRD2, DRD3 (7-(N,N-dipropylamino)-5,6,7,8-tetrahydronaphtho(2,3-b)dihydro-2,3-furan)
CASP3, RELA (2,6-dimethyl-3,5-bis(2'-propoxyethoxycarbonyl)-4-(2''-difluoromethoxyphenyl)-1,4-dihydropyridine)
PLAT (Tetanus Toxin)
SELE, SPHK1, TNF, VCAM1 (4-(4-(4-chloro-phenyl)thiazol-2-ylamino)phenol)
CDKN1A (SB939 compound)
HSD11B1 (Dibenz(b,f)(1,4)oxazepine-10(11H)-carboxylic acid, 8-chloro-, 2-acetylhydrazide)
ESRRG, NCOA2 (ethyl salicylate)
ACHE (1,4-bis(2-hydroxyiminomethylpyridinium)butane)
NFE2L2 (L 709049)
IL1B (copper bis(3,5-diisopropylsalicylate))
AFP (allyl formate)
CD86 (benzoyl chloride; A benzoic acid that has formula C7H5ClO. (Chemical Entities of Biological Interest Ontology, CHEBI_82275))
CKMT2 (guanidinopropionic acid)
CGB3, F2R (N3-cyclopropyl-7-((4-(1-methylethyl)phenyl)methyl)-7H-pyrrolo(3, 2-f)quinazoline-1,3-diamine)
A2M, MAPK1, MAPK3, PLG, SERPINC1 (Aminocaproic Acid)
CFLAR, PARP1 (4-(4-chloro-2-methylphenoxy)-N-hydroxybutanamide)
HTR2B (4,5,7a,8,9,10,11,11a-octohydro-7H-10-methylindolol(1,7bc)(2,6)-napthyridine)
OAT (Dihydroxyacetone)
KNG1 (ramiprilat; A dipeptide that is the active metabolite of ramipril. An angiotensin-converting enzyme (ACE) inhibitor, used to treat high blood pressure and congestive heart failure. (Chemical Entities of Biological Interest Ontology, CHEBI_77363))
CRH, CRHR1 (corticotropin releasing hormone (9-41))
CHRNA3, CHRNA4, CHRNA7, CHRNB2, CHRNB4, HEXB (Atracurium; A diester compound consisting of pentane-1,5-diol with both hydroxyls bearing 3-[1-(3,4-dimethoxybenzyl)-6,7-dimethoxy-2-methyl-3,4-dihydroisoquinolinium-2(1H)-yl]propanoyl groups. (Chemical Entities of Biological Interest Ontology, CHEBI_2914))
GABRA1, GABRB2, GABRB3, GABRG2 (2,6-diisopropyl-4-(3-(3-methyl-3H-diazirin-3-yl)propyl)phenol)
AR (10,11-dihydro-5H-dibenzo(a,d)cycloheptene)

Collection: CTD Gene-Chemical Interactions
